Organism: Homo sapiens
Source: Harmonizome dataset Reactome Pathways 2014
Set type: pathway

Genes (51):
PLCB3, PIK3CA, GNB1, GRB2, GNB4, GNG7, PIK3CB, IL2RB, CSF2, PLCB2, GNGT2, PLCB1, JAK1, AKT2, IL3, GNG3, IL2RG, SHC1, RHOA, GNG2, PIK3CG, PIK3R1, IL2, GNGT1, GNB2,
GAB2, GNB3, PIK3R2, GNG5, GNG8, AKT3, GNG10, GNG4, IL2RA, IL5, PIK3CD, PDPK1, PIK3R6, PIK3R3, CSF2RB, PIK3R5, GNG11, GNG12, CSF2RA, IL3RA, GNG13, IL5RA, GNB5, JAK2, JAK3,
AKT1

Gene list: G-protein beta:gamma signalling
Link: http://www.reactome.org/PathwayBrowser/#/R-HSA-397795
